Organism: Mus musculus
Source: Gene Ontology annotations
Aspect: molecular function
Evidence codes: IBA biological aspect of ancestor; IDA direct assay; IEA electronic annotation; IMP mutant phenotype; IPI physical interaction; ISA sequence alignment; ISO sequence orthology; ISS sequence or structural similarity; NAS non-traceable author statement

Genes annotated directly (43):
- Anp32b (acidic nuclear phosphoprotein 32 family member B): enables, IBA; ISO
- Asf1a: enables, ISO; IBA; IEA
- Asf1b: enables, IDA PMID:12842904; IBA
- Atrx (ATRX, chromatin remodeler): enables, IPI with UniProtKB:P84243 PMID:20110566; IDA PMID:20211137; IEA; ISO
- Baz1b (bromodomain adjacent to zinc finger domain, 1B): enables, IPI with H2ax PMID:19092802; IBA
- Brd7 (bromodomain containing 7): enables, ISO; IEA
- Chd2 (chromodomain helicase DNA binding protein 2): enables, IDA PMID:22569126; IBA
- Chd5 (chromodomain helicase DNA binding protein 5): enables, IDA PMID:23318260; IBA
- Chd8 (chromodomain helicase DNA binding protein 8): enables, IDA PMID:19151705; IPI with H1f2 (has input H1f2) PMID:22083958; IBA; IEA
- Coprs (coordinator of PRMT5, differentiation stimulator): enables, IEA; ISS; IBA; ISO
- Ctcfl (CCCTC-binding factor like): enables, IDA PMID:17048991
- Ctsl (cathepsin L): enables, IDA PMID:18957203; ISO
- Daxx (Fas death domain-associated protein): enables, IDA PMID:20211137; IDA PMID:20504901; IEA; ISO
- Ezh1 (enhancer of zeste 1 polycomb repressive complex 2 subunit): contributes to, IDA (occurs in heterochromatin) PMID:19026781
- H2al2a: enables, IPI with H2bc1 PMID:28366643
- H2bc1: enables, IDA PMID:17261847; IPI with H2al2a (has input H2al2a) PMID:17261847; IPI with H2al2a PMID:28366643
- Hdac4: contributes to, ISO
- Hjurp (Holliday junction recognition protein): enables, IEA; IBA; ISO
- Hpf1: enables, IEA; IBA; ISO
- Ipo7 (importin 7): enables, IDA PMID:11493596
- Ipo9 (importin 9): enables, IDA PMID:11493596; IEA; ISO
- Kmt5c (lysine methyltransferase 5C): enables, IDA PMID:24049080
- L3mbtl1: enables, IBA; ISO
- Mcm2 (minichromosome maintenance complex component 2): enables, IDA PMID:11568184; IEA; ISO
- Morc2a (microrchidia 2A): enables, IMP PMID:29728365
- Nap1l2 (nucleosome assembly protein 1-like 2): enables, IDA PMID:17591696; IBA
- Nasp (nuclear autoantigenic sperm protein (histone-binding)): enables, IDA PMID:10893414; IBA; ISO
- Ncapd2 (non-SMC condensin I complex, subunit D2): enables, IBA; ISO
- Noc2l (NOC2 like nucleolar associated transcriptional repressor): enables, ISO; ISA PMID:16322561
- Ptma (prothymosin alpha): enables, IDA PMID:20434447; IBA; IEA; ISO
- Pygo2 (pygopus 2): enables, IDA PMID:19487454; IMP PMID:23637336
- Rag1 (recombination activating 1): enables, IDA PMID:20122409
- Rnf8 (ring finger protein 8): enables, IMP PMID:19015238; IBA; IEA; ISO
- Sfmbt1 (Scm-like with four mbt domains 1): enables, IEA; ISS; IBA; ISO
- Sfmbt2 (Scm-like with four mbt domains 2): enables, IEA; ISS; IBA; ISO
- Smarca5 (SNF2 related chromatin remodeling ATPase 5): contributes to, IEA; ISO
- Snca (synuclein, alpha): enables, IDA PMID:16959795; ISO
- Stpg4 (sperm tail PG rich repeat containing 4): enables, IDA PMID:23560077
- Uhrf1 (ubiquitin-like, containing PHD and RING finger domains, 1): enables, IDA PMID:14993289; ISS; IEA; ISO
- Uhrf2 (ubiquitin-like, containing PHD and RING finger domains 2): enables, IDA PMID:21598301; IEA
- Vps72 (vacuolar protein sorting 72): enables, IPI with H2az1 PMID:30842416; IEA; ISO
- Wdtc1 (WD and tetratricopeptide repeats 1): enables, IDA PMID:17767906; IPI with H2bc21 (has input H2bc21) PMID:17767906
- Zzz3 (zinc finger, ZZ domain containing 3): enables, ISS

Genes annotated directly: enables, IEA; ISO (22):
- Pih1d1 (PIH1 domain containing 1)
- Rnf20 (ring finger protein 20)
- Nbn (nibrin)
- Vrk1 (vaccinia related kinase 1)
- Znhit1 (zinc finger, HIT domain containing 1)
- Usp3 (ubiquitin specific peptidase 3)
- Parp9 (poly (ADP-ribose) polymerase family, member 9)
- Brdt (bromodomain, testis-specific)
- Rbbp5
- Wrap53 (WD repeat containing, antisense to Trp53)
- Tbl1xr1 (Tbl1x/y related 1)
- Mllt10 (myeloid/lymphoid or mixed-lineage leukemia; translocated to, 10)
- Hinfp
- Prmt7 (protein arginine N-methyltransferase 7)
- Sirt1 (sirtuin 1)
- Ezh2 (enhancer of zeste 2 polycomb repressive complex 2 subunit)
- Hira
- Mllt6 (myeloid/lymphoid or mixed-lineage leukemia; translocated to, 6)
- H2ax
- Rcc1 (regulator of chromosome condensation 1)
- Kdm1b (lysine (K)-specific demethylase 1B)
- Tnks (tankyrase, TRF1-interacting ankyrin-related ADP-ribose polymerase)

Genes annotated directly: enables, ISO (16):
Apbb1, Baz2a, BC051665, Bcas3, Cts3, Cts8, Ctsj, Ctsm, Fh1, Gk, H1f9, Hdac2, Nucleolin, Stat1, Tbl1x, Zfp689

Genes annotated directly: enables, ISS; ISO (4):
Glyr1, Tonsl, Uimc1, Zzef1

Genes annotated directly: enables, IBA (39):
- Anp32a (acidic nuclear phosphoprotein 32 family member A)
- Atad2 (ATPase family, AAA domain containing 2)
- Atad2b (ATPase family, AAA domain containing 2B)
- Chd1 (chromodomain helicase DNA binding protein 1)
- Chd3 (chromodomain helicase DNA binding protein 3)
- Chd4 (chromodomain helicase DNA binding protein 4)
- Chd6 (chromodomain helicase DNA binding protein 6)
- Chd7 (chromodomain helicase DNA binding protein 7)
- Ino80 (INO80 complex subunit)
- L3mbtl3
- L3mbtl4
- Mbtd1 (mbt domain containing 1)
- Nap1l1 (nucleosome assembly protein 1-like 1)
- Nap1l3 (nucleosome assembly protein 1-like 3)
- Nap1l4 (nucleosome assembly protein 1-like 4)
- Ncapd3 (non-SMC condensin II complex, subunit D3)
- Npm2 (nucleophosmin/nucleoplasmin 2)
- Npm3 (nucleoplasmin 3)
- Phc1 (polyhomeotic 1)
- Phc2 (polyhomeotic 2)
- Phc3 (polyhomeotic 3)
- Ptms (parathymosin)
- Samd11 (sterile alpha motif domain containing 11)
- Samd7 (sterile alpha motif domain containing 7)
- Sbno1 (strawberry notch 1)
- Sbno2 (strawberry notch 2)
- Scmh1 (Scm polycomb group homolog 1)
- Scml2 (Scm polycomb group protein like 2)
- Scml4 (Scm polycomb group protein like 4)
- Set (SET nuclear proto-oncogene)
- Smarcc1 (SWI/SNF related BAF chromatin remodeling complex subunit C1)
- Smarcc2 (SWI/SNF related BAF chromatin remodeling complex subunit C2)
- Srcap (Snf2-related CREBBP activator protein)
- Ssrp1 (structure specific recognition protein 1)
- Tspyl1 (testis-specific protein, Y-encoded-like 1)
- Tspyl2 (TSPY-like 2)
- Tspyl4 (TSPY-like 4)
- Tspyl5 (testis-specific protein, Y-encoded-like 5)
- Yeats4 (YEATS domain containing 4)

Genes annotated directly: enables, IBA; IEA; ISO (8):
- Dek (DEK proto-oncogene)
- L3mbtl2 (L3MBTL2 polycomb repressive complex 1 subunit)
- Npm1 (nucleophosmin 1)
- Phf6 (PHD finger protein 6)
- Pwwp2a (PWWP domain containing 2A)
- Rbbp4 (retinoblastoma binding protein 4, chromatin remodeling factor)
- Rbbp7 (retinoblastoma binding protein 7, chromatin remodeling factor)
- Rsf1 (remodeling and spacing factor 1)

Genes annotated directly: enables, ISS; IBA; IEA; ISO (6):
Anp32e Yeats2 Aire Mysm1 Supt6 Spty2d1

Genes annotated directly: enables, ISS; IEA; ISO (20):
Ager, Aplf, Dnajc2, Dnajc9, Dtx3l, Grwd1, Kdm5a, Kdm5b, Mcm3ap, Mllt3, Phf14, Pkn1, Prkcb, Prmt6, Rnf168, Sap30l, Sart3, Usp16, Usp49, Usp51

Genes annotated directly: enables, IEA (5):
- Jak2 (Janus kinase 2)
- Smarca2 (SWI/SNF related BAF chromatin remodeling complex subunit ATPase 2)
- Hat1
- Smarca4 (SWI/SNF related, matrix associated, actin dependent regulator of chromatin, subfamily a, member 4)
- Sphk2 (sphingosine kinase 2)

Complexes and other annotated entities (6):
- MBD2/NuRD nucleosome remodeling and deacetylase complex: enables, NAS PMID:27098840
- SIN3A histone deacetylase complex: enables, NAS PMID:9651585
- SIN3A histone deacetylase complex, ES cell-specific variant: enables, NAS PMID:9651585
- SIN3B histone deacetylase complex: enables, NAS PMID:9651585
- TFTC histone acetylation complex: enables, NAS PMID:10373431
- WICH chromatin remodelling complex: enables, IDA PMID:19092802

GO term: histone binding
Binding to a histone, any of a group of water-soluble proteins found in association with the DNA of eukaryotic or archaeal chromosomes. They are involved in the condensation and coiling of chromosomes during cell division and have also been implicated in gene regulation and DNA replication. They may be chemically modified (methylated, acetlyated and others) to regulate gene transcription.
Identifier: GO:0042393
Parent terms: is a protein binding
